Organism: Mus musculus
Source: Gene Ontology annotations
Aspect: biological process
Evidence codes: IEA electronic annotation; ISO sequence orthology; ISS sequence or structural similarity

Genes annotated directly (5):
- Pip4k2a (phosphatidylinositol-5-phosphate 4-kinase, type II, alpha): involved in, ISS; IEA; ISO
- Pip4k2b (phosphatidylinositol-5-phosphate 4-kinase, type II, beta): involved in, ISS; IEA; ISO
- Pip4k2c (phosphatidylinositol-5-phosphate 4-kinase, type II, gamma): involved in, ISS; IEA; ISO
- Pitpnc1 (phosphatidylinositol transfer protein, cytoplasmic 1): involved in, ISO
- Pitpnm2 (phosphatidylinositol transfer protein, membrane-associated 2): involved in, ISO

GO term: 1-phosphatidyl-1D-myo-inositol 4,5-bisphosphate biosynthetic process
The chemical reactions and pathways resulting in the formation of 1-phosphatidyl-1D-myo-inositol 4,5-bisphosphate.
Identifier: GO:1902635
Synonyms: 1-phosphatidyl-1D-myo-inositol 4,5-bisphosphate anabolism; 1-phosphatidyl-1D-myo-inositol 4,5-bisphosphate biosynthesis; 1-phosphatidyl-1D-myo-inositol 4,5-bisphosphate formation; 1-phosphatidyl-1D-myo-inositol 4,5-bisphosphate synthesis; phosphatidylinositol-4,5-bisphosphate biosynthesis; PtdIns(4,5)P(2) biosynthesis
Parent terms: is a phosphatidylinositol phosphate biosynthetic process; is a 1-phosphatidyl-1D-myo-inositol 4,5-bisphosphate metabolic process
